# positive regulation of protein targeting to membrane

Organism: Homo sapiens
Source: Harmonizome dataset GO Biological Process Annotations
Set type: biological process
Association: gene-biological process associations from curated gene annotations
Measurement: association by literature curation

Any process that increases the frequency, rate or extent of the process of directing proteins towards a membrane, usually using signals contained within the protein. (Gene Ontology, GO_0090314)

Genes (19):
MIEF2 ANK3 TCAF1 FIS1 SLC51B CDK5R1 MTCL1 CEMIP ITGB1BP1 MYO1C C2CD5 CHP1 CDK5 PDZK1 MIEF1 CIB1 TCAF2 MFF AKT2

Link: http://amigo.geneontology.org/amigo/term/GO:0090314
